Set: Non-small cell lung cancer
Species: Homo sapiens
Database: Enrichr library Rare Diseases GeneRIF Gene Lists
Set type: genes associated with a disease
Resource: https://www.ncbi.nlm.nih.gov/gene/about-generif

Genes (178):
CTLA4, MIR330, FGFR1, NQO1, EHMT2, EZH2, DKK1, MEF2D, SNCA, IGF1, KRAS, IL6, AKT1, MIRLET7B, CYP1B1, SIRT3, KLF4, CLDN2, MET, SNAI1, MIR16-1, MCL1, GRP, MIR200C, PARK7,
RAC1, HIF1A, ADAM9, MAPK14, CCND1, MDM2, PIK3CA, CLDN1, AURKB, MIR133B, NUDT1, MIR214, MIR33A, CRP, HAVCR2, MIR150, XIST, LINC00312, GSK3B, SOX4, NOTCH1, MIR542, CYP1A2, WRAP53, HMGB1,
HOXA5, CDH1, MIR381, LINC00673, MIR379, TNFRSF12A, MIR30A, MTA1, MIR205, E2F1, PRKAA1, GAS5, TGFB1, NOB1, MIR149, MIR155, SGK1, MIR137, CTNNB1, FOXM1, SOX9, BRAF, ERBB2, ALK, SNAI2,
CUX1, CDKN1A, STMN1, AXL, JAK2, PINX1, MIR142, SIRT1, STK11, WWTR1, CYP3A4, RET, STAT3, SPRY4-IT1, AKT2, CDK1, MIR34A, MTDH, BCL2L11, EML4, SPC25, AGR2, ULK1, MIR23A, VEGFA,
IGF1R, MIR96, MIR145, CXCL12, SKP2, MIR181A1, KRT19, YAP1, BRCA1, BMI1, BIRC5, NKX2-1, MYC, FOXP3, NEU1, CEACAM5, NOTCH2, MALAT1, TP63, PTEN, ZEB1, CXCR4, SIRT6, FSCN1, MIR21,
TYMS, DERL1, FOXA1, HOXB5, SMAD4, FBXW7, MIR29C, NEAT1, SATB2, TERT, SERPINE1, FEN1, SRC, NOTCH3, TWIST1, MMP9, MMP2, CDKN1B, VTCN1, POSTN, LUCAT1, SP1, PTK2, PLOD2, MIR98,
PDCD1, MIR661, SLC2A1, MIR203A, PVT1, MIR124-1, ERBB3, MIR9-1, MIR106B, MTOR, LAG3, GSTP1, TTF1, HMGA2, ABCB1, PGF, EGFR, IGFBP3, NFE2L2, HOTAIR, MIR138-1, MIR186, RCC2, CD274, TP53,
H19, CLU, CAV1
